Organism: Caenorhabditis elegans
Source: WormEnrichr library Coexpression Predicted GO Biological Process 2018
Set type: genes predicted for the term from their co-expression with genes already linked to it

Genes (200):
gpa-7, lgc-39, cdk-14, lgc-50, cccp-1, unc-10, ser-4, sbt-1, pck-1, hif-1, olrn-1, nlg-1, F54C9.7, dop-3, rga-6, egl-21, unc-49, sng-1, egl-19, che-12, zfh-2, kcc-2, egl-2, lgc-56, egl-47,
tom-1, unc-104, nca-2, qui-1, bug-1, lad-2, syd-1, acr-19, kcnl-2, ida-1, marc-5, daf-37, cha-1, egl-36, unc-17, pde-1, unc-25, amt-3, kvs-1, nlp-14, lgc-55, frm-3, tax-6, unc-16, mec-1,
egl-8, acy-1, snt-4, sulp-1, dop-5, rab-37, dyn-1, ckr-2, gpcp-1, unc-18, dop-1, syg-1, ptl-1, mgl-3, camt-1, pde-4, cca-1, aex-3, flp-7, gar-1, avr-14, nlp-1, glr-5, cfi-1, egl-10,
pde-3, lgc-46, npr-16, npr-27, unc-13, lron-14, cho-1, npr-3, unc-77, snn-1, tbc-8, ubc-21, feh-1, twk-43, cab-1, unc-80, unc-9, scd-2, npr-18, cdka-1, F21D12.3, flp-9, cpna-5, eat-4, aat-5,
flp-18, glc-3, ncx-4, saeg-1, unc-47, K09E9.4, cal-4, pdfr-1, lin-2, mca-3, abts-3, kin-2, ccb-1, sem-4, sol-1, unc-7, snt-3, ceh-18, unc-14, gar-3, cka-2, dop-2, dlk-1, F10E7.9, egl-3,
twk-17, gpa-3, slo-2, unc-41, ceh-24, twnk-1, tpa-1, jnk-1, unc-79, pde-6, acy-2, dkf-2, gpa-2, gcy-28, unc-31, unc-64, snt-1, trp-1, lgc-30, tag-180, lin-14, unc-36, sad-1, madd-4, gbb-2,
ptp-3, daf-5, plc-1, unc-103, gar-2, lgc-58, ubc-17, mgl-2, rimb-1, jph-1, kin-1, lgc-57, nep-2, aex-6, cmk-1, clip-1, rab-3, snt-5, dop-6, tyra-3, mapk-15, ckk-1, tmc-1, unc-2, egl-23,
gbb-1, trk-1, slo-1, cpna-4, B0198.3, kin-29, flp-1, klu-2, dyc-1, twk-29, tbc-16, trp-2, hda-4, rbf-1, klu-1, dgk-1, unc-73, unc-58, lin-18, lgc-41, twk-39, grk-2, M03C11.1, unc-43, gnrr-4

Set: ammonium transport (GO:0015696)
